Organism: Macaca mulatta
Source: Gene Ontology annotations
Aspect: biological process
Evidence codes: IEA electronic annotation

Genes annotated directly (3):
- MFHAS1 (multifunctional ROCO family signaling regulator 1): involved in, IEA
- TLR6 (toll like receptor 6): involved in, IEA
- TREM2 (triggering receptor expressed on myeloid cells 2): involved in, IEA

GO term: negative regulation of toll-like receptor 2 signaling pathway
Any process that stops, prevents, or reduces the frequency, rate, or extent of toll-like receptor 2 signaling pathway.
Identifier: GO:0034136
Synonyms: negative regulation of TLR2 signaling pathway; negative regulation of toll-like receptor 2 signalling pathway
Parent terms: is a negative regulation of immune system process; is a negative regulation of signal transduction; is a regulation of toll-like receptor 2 signaling pathway
Regulates: negatively regulates toll-like receptor 2 signaling pathway
